GO term: tRNA (guanine(37)-N1)-methyltransferase activity
Species: Gallus gallus
Database: Gene Ontology annotations
Description: Catalysis of the reaction: S-adenosyl-L-methionine + guanine(37) in tRNA = N(1)-methylguanine(37) in tRNA + S-adenosyl-L-homocysteine.
Identifier: GO:0052906
Synonyms: tRNA (guanine(37)-N(1))-methyltransferase activity; tRNA (guanosine(37)-N(1))-methyltransferase activity; tRNA (guanosine(37)-N1-)-methyltransferase activity
Parent terms: is a tRNA (guanine) methyltransferase activity
Aspect: molecular function
Evidence codes: IEA electronic annotation

Genes annotated directly (1):
- TRMT5 (tRNA methyltransferase 5): enables, IEA
